atrial septal defect 9
Homo sapiens, GenCC gene-disease validity submissions

Identifier: MONDO:0013770

Genes (1):
- GATA6 (GATA binding protein 6): limited (autosomal dominant, Ambry Genetics); definitive (autosomal dominant, G2P) PMID:20631719
